Gene list: SK-LU-1
Species: Homo sapiens
Database: Harmonizome dataset GDSC Cell Line Gene Expression Profiles
Description: Non-small cell lung cancer cell line. (BRENDA Tissue and Enzyme Source Ontology, BTO_0003029)
Set type: cell line
Association: gene-cell line associations by differential expression of gene across cell lines
Measurement: gene expression by microarray

High expression (73):
- SPDL1 (spindle apparatus coiled-coil protein 1)
- DNAJB4 (DnaJ heat shock protein family (Hsp40) member B4)
- DCTD (dCMP deaminase)
- CASP3 (caspase 3)
- MAP4K4 (mitogen-activated protein kinase kinase kinase kinase 4)
- CCN4 (cellular communication network factor 4)
- LTBP2 (latent transforming growth factor beta binding protein 2)
- ATF7IP (activating transcription factor 7 interacting protein)
- CCNI (cyclin I)
- CDCA3 (cell division cycle associated 3)
- WDFY3 (WD repeat and FYVE domain containing 3)
- GEM (GTP binding protein overexpressed in skeletal muscle)
- LOXL1 (lysyl oxidase like 1)
- NUDT9 (nudix hydrolase 9)
- MSX1 (msh homeobox 1)
- AVEN (apoptosis and caspase activation inhibitor)
- GML (glycosylphosphatidylinositol anchored molecule like)
- RALGAPB (Ral GTPase activating protein non-catalytic subunit beta)
- LAMTOR3 (late endosomal/lysosomal adaptor, MAPK and MTOR activator 3)
- WASHC3 (WASH complex subunit 3)
- NUP54 (nucleoporin 54)
- MYBPH (myosin binding protein H)
- CAPN2 (calpain 2)
- KCNK2 (potassium two pore domain channel subfamily K member 2)
- SH2B3 (SH2B adaptor protein 3)
- STAT2 (signal transducer and activator of transcription 2)
- MEA1 (male-enhanced antigen 1)
- UXS1 (UDP-glucuronate decarboxylase 1)
- CLTC (clathrin heavy chain)
- PGD (phosphogluconate dehydrogenase)
- YIPF3 (Yip1 domain family member 3)
- ANXA5 (annexin A5)
- NEU1 (neuraminidase 1)
- SPTA1 (spectrin alpha, erythrocytic 1)
- SAP30 (Sin3A associated protein 30)
- OR2C1 (olfactory receptor family 2 subfamily C member 1)
- CBR1 (carbonyl reductase 1)
- CTSD (cathepsin D)
- IFI35 (interferon induced protein 35)
- SEMA3C (semaphorin 3C)
- CMTR1 (cap methyltransferase 1)
- RBPJ (recombination signal binding protein for immunoglobulin kappa J region)
- ORMDL2 (ORMDL sphingolipid biosynthesis regulator 2)
- PLA2G2F (phospholipase A2 group IIF)
- EIF2S2 (eukaryotic translation initiation factor 2 subunit beta)
- PSMB8 (proteasome 20S subunit beta 8)
- TXN (thioredoxin)
- UBE2E3 (ubiquitin conjugating enzyme E2 E3)
- STRA6 (signaling receptor and transporter of retinol STRA6)
- OR3A2 (olfactory receptor family 3 subfamily A member 2)
- PLPP3 (phospholipid phosphatase 3)
- KLHL21 (kelch like family member 21)
- MON2 (MON2 regulator of endosome-to-Golgi trafficking)
- CTSO (cathepsin O)
- SH3BGRL (SH3 domain binding glutamate rich protein like)
- AFF3 (ALF transcription elongation factor 3)
- KRTAP5-9 (keratin associated protein 5-9)
- WNK1 (WNK lysine deficient protein kinase 1)
- ZEB1 (zinc finger E-box binding homeobox 1)
- G6PC1 (glucose-6-phosphatase catalytic subunit 1)
- VEGFC (vascular endothelial growth factor C)
- DYRK4 (dual specificity tyrosine phosphorylation regulated kinase 4)
- SIX1 (SIX homeobox 1)
- DNAAF11 (dynein axonemal assembly factor 11)
- WNT5B (Wnt family member 5B)
- ANXA2P2 (annexin A2 pseudogene 2)
- CSTB (cystatin B)
- LPO (lactoperoxidase)
- FAP (fibroblast activation protein alpha)
- STEAP3 (STEAP3 metalloreductase)
- IFI44 (interferon induced protein 44)
- RPL26L1 (ribosomal protein L26 like 1)
- EFHC1 (EF-hand domain containing 1)

Low expression (168):
GOLPH3, DCAF1, INPP5B, SIN3B, L3MBTL1, PTCRA, VHL, ZFR, DNA2, LPAR2, NIPBL, AXIN1, CLSTN3, CTDP1, SLC7A5, NBEAL2, KEAP1, BCORL1, TARS1, HSD17B1, LLGL1, FOLH1B, CPA2, PLD2, PRKCZ,
PITPNM1, STXBP2, PTGES2, B4GALT3, TSPAN14, JUND, PLCXD1, DEPDC5, IRAK1BP1, SEMA6A, SUB1, DCAF7, PRKAB2, DMTN, SETDB1, METTL13, SNAP25, CILP, MCL1, ZNF609, MARCHF6, SPSB3, KLHL28, DCUN1D1, ATF7,
COQ8B, NUP43, BTG2, ENO3, MON1B, NPPA, SLC10A1, CNNM3, CERT1, DAP3, NIPAL3, CAMTA2, CORO2A, IQCB1, DROSHA, EFNA1, ETFB, PPP4C, TNFRSF11A, MAGEB2, PLXNB1, ERN2, YRDC, MTMR10, CPT2,
RSRC1, TRPV1, PHC3, AAAS, PLGLA, ZBTB35, PRIM2, RAB3GAP1, TTC33, PAIP1, RRP12, PCDH12, IGF1, FAM20B, SLC37A1, CYP1A2, TIAM2, PRUNE1, SOCS7, MRTFA, CPNE7, QPRT, POGZ, SEC23B, SMG6,
RUSC1, PDE4A, SIPA1L3, POM121, ISG20L2, GATA3, SPINK2, NFRKB, IRX5, EPS15L1, DUSP8, FAR2, TNFRSF9, ACVR2B, PKD1, LAMB4, SERGEF, INPP5F, DNAJC12, EPHA3, FCER1G, TWF2, PHKA2, APOE, IGLV2-14,
KCNK5, SCAMP1, ELAVL3, DOLPP1, DIAPH1, SEC24C, LCN1, TIMM17B, SLC12A9, CHPF, SNX27, PACSIN2, DEXI, FASLG, COX7C, MECP2, STX6, ACAT2, CCP110, POLB, SNX4, TCF20, CCDC28A, ASS1, MBD4,
FGFR4, NOL6, TRPM1, ATG13, MYF5, ZXDC, ARL15, LRRC8B, PIK3C2B, IGHM, AEN, MS4A2, TBCA, PTGDR, USP7, SULF1, WDR70, CNKSR2
